CBFA2T3 (CBFA2/RUNX1 partner transcriptional co-repressor 3)
Homo sapiens, TFLink, small-scale evidence

Targets (2):
- ZNF652 (zinc finger protein 652): inferred by curator [TRRUST]; PMID 29087512, 20116376
- TCF12 (transcription factor 12): inferred by curator [TRRUST]; PMID 29087512, 18456661
